Compounds and their targets, DrugCentral
Organism: Escherichia coli (strain K12)

adenosine phosphate: Ketopantoate reductase (panE; pKi 2.2; enzyme)
alatrofloxacin: DNA gyrase (gyrA|gyrB; inhibitor; mechanism of action; enzyme)
alatrofloxacin: Topoisomerase IV (parC|parE; inhibitor; mechanism of action; enzyme)
amoxicillin: Bacterial penicillin-binding protein (mrcA|mrcB|dacC|mrdA|ftsI|dacA|dacB; inhibitor; mechanism of action; enzyme)
ampicillin: Bacterial penicillin-binding protein (mrcA|mrcB|dacC|mrdA|ftsI|dacA|dacB; inhibitor; mechanism of action; enzyme)
avibactam: Penicillin-binding protein 2 (mrdA; pIC50 6.23; enzyme)
avibactam: Penicillin-binding protein 2 (mrdA; pIC50 6.23; enzyme)
aztreonam: Penicillin-binding protein 1A (mrcA; inhibitor; mechanism of action; pIC50 5.317; enzyme)
aztreonam: Penicillin-binding protein 1B (mrcB; inhibitor; mechanism of action; pIC50 4.317; enzyme)
aztreonam: Peptidoglycan synthase FtsI (ftsI; inhibitor; mechanism of action; pIC50 5.736; enzyme)
bacampicillin: Bacterial penicillin-binding protein (mrcA|mrcB|dacC|mrdA|ftsI|dacA|dacB; inhibitor; mechanism of action; enzyme)
bekanamycin: 3-oxoacyl-[acyl-carrier-protein] synthase 3 (fabH; pIC50 5.25; unclassified)
benzathine benzylpenicillin: Bacterial penicillin-binding protein (mrcA|mrcB|dacC|mrdA|ftsI|dacA|dacB; inhibitor; mechanism of action; enzyme)
benzyl benzoate: Beta-lactamase (ampC; pIC50 4.05; enzyme)
benzylpenicillin: Bacterial penicillin-binding protein (mrcA|mrcB|dacC|mrdA|ftsI|dacA|dacB; inhibitor; mechanism of action; enzyme)
besifloxacin: DNA gyrase (gyrA|gyrB; inhibitor; mechanism of action; enzyme)
besifloxacin: Topoisomerase IV (parC|parE; inhibitor; mechanism of action; enzyme)
brodimoprim: Dihydrofolate reductase (folA; pKi 8.18; enzyme)
carbenicillin: Bacterial penicillin-binding protein (mrcA|mrcB|dacC|mrdA|ftsI|dacA|dacB; inhibitor; mechanism of action; enzyme)
carindacillin: Bacterial penicillin-binding protein (mrcA|mrcB|dacC|mrdA|ftsI|dacA|dacB; inhibitor; mechanism of action; enzyme)
carumonam: Peptidoglycan synthase FtsI (ftsI; enzyme)
cefaclor: Bacterial penicillin-binding protein (mrcA|mrcB|dacC|mrdA|ftsI|dacA|dacB; inhibitor; mechanism of action; enzyme)
cefadroxil: Bacterial penicillin-binding protein (mrcA|mrcB|dacC|mrdA|ftsI|dacA|dacB; inhibitor; mechanism of action; enzyme)
cefalexin: Bacterial penicillin-binding protein (mrcA|mrcB|dacC|mrdA|ftsI|dacA|dacB; inhibitor; mechanism of action; enzyme)
cefaloglycin: Bacterial penicillin-binding protein (mrcA|mrcB|dacC|mrdA|ftsI|dacA|dacB; inhibitor; mechanism of action; enzyme)
cefalotin: Bacterial penicillin-binding protein (mrcA|mrcB|dacC|mrdA|ftsI|dacA|dacB; inhibitor; mechanism of action; enzyme)
cefamandole nafate: Bacterial penicillin-binding protein (mrcA|mrcB|dacC|mrdA|ftsI|dacA|dacB; inhibitor; mechanism of action; enzyme)
cefapirin: Bacterial penicillin-binding protein (mrcA|mrcB|dacC|mrdA|ftsI|dacA|dacB; inhibitor; mechanism of action; enzyme)
cefazolin: Bacterial penicillin-binding protein (mrcA|mrcB|dacC|mrdA|ftsI|dacA|dacB; inhibitor; mechanism of action; enzyme)
cefdinir: Bacterial penicillin-binding protein (mrcA|mrcB|dacC|mrdA|ftsI|dacA|dacB; inhibitor; mechanism of action; enzyme)
cefditoren pivoxil: Bacterial penicillin-binding protein (mrcA|mrcB|dacC|mrdA|ftsI|dacA|dacB; inhibitor; mechanism of action; enzyme)
cefepime: Bacterial penicillin-binding protein (mrcA|mrcB|dacC|mrdA|ftsI|dacA|dacB; inhibitor; mechanism of action; enzyme)
cefiderocol: Penicillin-binding protein 1A (mrcA; inhibitor; mechanism of action; pIC50 5.48; enzyme)
cefiderocol: Penicillin-binding protein 1B (mrcB; inhibitor; mechanism of action; pIC50 5.47; enzyme)
cefiderocol: Peptidoglycan synthase FtsI (ftsI; inhibitor; mechanism of action; pIC50 7.4; enzyme)
cefixime: Bacterial penicillin-binding protein (mrcA|mrcB|dacC|mrdA|ftsI|dacA|dacB; inhibitor; mechanism of action; enzyme)
cefmenoxime: Bacterial penicillin-binding protein (mrcA|mrcB|dacC|mrdA|ftsI|dacA|dacB; inhibitor; mechanism of action; enzyme)
cefmetazole: Bacterial penicillin-binding protein (mrcA|mrcB|dacC|mrdA|ftsI|dacA|dacB; inhibitor; mechanism of action; enzyme)
cefonicid: Bacterial penicillin-binding protein (mrcA|mrcB|dacC|mrdA|ftsI|dacA|dacB; inhibitor; mechanism of action; enzyme)
cefoperazone: Bacterial penicillin-binding protein (mrcA|mrcB|dacC|mrdA|ftsI|dacA|dacB; inhibitor; mechanism of action; enzyme)
